phosphatidylinositol bisphosphate phosphatase activity
Mus musculus, Gene Ontology annotations

Catalysis of the reaction: 1-phosphatidyl-1D-myo-inositol bisphosphate + H2O = phosphatidylinositol phosphate + phosphate.

Identifier: GO:0034593
Synonyms: phosphatidyl-inositol-bisphosphate phosphatase activity
Parent terms: is a phosphatidylinositol phosphate phosphatase activity
Child terms with annotated genes: phosphatidylinositol-3,4-bisphosphate phosphatase activity (3); phosphatidylinositol-3,5-bisphosphate phosphatase activity (14); phosphatidylinositol-4,5-bisphosphate phosphatase activity (13)
Aspect: molecular function
Evidence codes: IDA direct assay; IEA electronic annotation; ISO sequence orthology

Genes annotated directly (2):
- Fig4 (FIG4 phosphoinositide 5-phosphatase): enables, ISO; IEA
- Inpp4b (inositol polyphosphate-4-phosphatase, type II): enables, IDA PMID:21982707; IEA

Further genes annotated to more specific terms (23):
Inpp4a, Inpp5b, Inpp5d, Inpp5e, Inpp5j, Inpp5k, Mtm1, Mtmr1, Mtmr14, Mtmr2, Mtmr3, Mtmr4, Mtmr6, Mtmr7, Ocrl, Pip4p1, Pip4p2, Plcd1, Pten, Ptprq, Sacm1l, Synj1, Synj2
